Organism: Homo sapiens
Source: Enrichr library Rare Diseases AutoRIF ARCHS4 Predictions
Set type: genes associated with a disease
Resource: https://amp.pharm.mssm.edu/geneshot/

Genes (200):
AC009336.19, ADAMTS7, ADGRA3, ADGRL2, AGPAT4, ALDH7A1, ALPG, ARHGAP28, ARHGEF40, AS3MT, ASAP3, ATXN3, AUTS2, B4GALNT4, BARX1, BCL9, BMPR1A, BOC, CACHD1, CBX1, CBX2, CCDC14, CCDC8, CDH2, CDON,
CECR2, CENPV, CHD7, CHST6, CIBAR1, CNTFR, COL11A1, COL14A1, COL26A1, COL2A1, COL4A5, COL4A6, COL5A2, COL9A1, COLEC12, COMMD4, CRB2, CSNK1E, CSRP2, CTBP2, CYP11A1, CYP17A1, DACT2, DBN1, DCHS1,
DENND2B, ECEL1, EFS, EMILIN3, EML1, ENAH, EPHB2, EXTL2, EXTL3, FAT3, FAT4, FBN3, FBXL7, FGD1, FGFBP3, FGFR1, FIGN, FIGNL2, FJX1, FLRT2, FOXC1, FREM2, FZD2, FZD3, FZD7,
GAS1, GDF3, GJC1, GLI2, GLI3, GPC4, GPC6, HIP1, HMGA2, HMX1, HNRNPA0, HNRNPA1, HNRNPA1P54, IGDCC3, IGF2BP1, IGF2BP2, IL17RD, ILDR2, INTU, ISYNA1, JAM3, KIF26A, KIF7, KLRG2, LAPTM4B,
LGR4, LIN28B, LLGL1, LOC102724560, LRP6, LRRN1, MACROH2A2, MARCKSL1, MDFI, MDK, MEST, MEX3A, MFAP2, MID1, MPDZ, MYH10, NANOG, NEO1, NFATC4, NINL, NLGN2, NLRP2, NLRP7, NR2F1, NT5DC2,
NTN1, NXN, NYNRIN, PCDH18, PCGF2, PFAS, PHIP, PLEKHA5, PLEKHG4B, POU3F3, PRDM14, PRRC2B, PTK7, PTPN13, PTPRG, PTPRS, RCN2, RCOR2, RGMA, RGS12, RILPL1, RND2, ROR2, RORB, SALL1,
SALL2, SALL3, SCUBE1, SDK2, SEMA6A, SH3PXD2B, SKIDA1, SLIT2, SLITRK5, SMARCA1, SMO, SOX12, SOX2, SP8, SRGAP3, TBCD, TCF7L1, TEAD2, TENM3, TENM4, TET1, TMEM98, TRIL, TRIM24, TSPAN11,
TSPAN18, TSPAN6, TTYH1, TYRO3, UTF1, VANGL2, WNT3, WTIP, YLPM1, ZFHX4, ZFTA, ZIC2, ZIC5, ZMYM3, ZNF219, ZNF423, ZNF445, ZNF462, ZNF503, ZNF521, ZNF532, ZNF608, ZNF618, ZNF704, ZNRF3

Set: Polydactyly preaxial type 4
